# ush (u-shaped)

Organism: Drosophila melanogaster
Source: ChIP-Atlas target genes
Method: ChIP-seq peaks within 1 kb of the transcription start site, averaged over public experiments; at most 1,000 genes are listed

Genes ranked by mean peak score (1000):
TAF1C-like, MESK2, ave, Rpn6, CG32939, CG18542, mtSSB, eca, p24-2, Unc-115b, RpL32, CG7943, CG5916, Mic26-27, RhoGAP93B, kibra, CG14441, CG14440, Capr, ORY, mnb, CG6788, Hacl, XNP, CG5116,
CG42488, Hsp70Ba, CG1965, CG1105, mi, RabX1, stx, ras, MED7, Cap-H2, CG11857, rngo, Cdc50, Unc50, CG8043, CG11755, Epg5, Prosalpha7, CG1671, janB, janA, Sry-beta, Sry-alpha, Gp150, mth,
Ptpmeg, Usp47, DnaJ-1, Dpit47, Adf1, eIF3c, CCHa1-R, osa, Pxt, Paip2, Creld, PGAP3, Hsepi, CG8613, Coq7, SCCRO4, Pex23, Usp5, BtbVII, Ube3a, CG7600, pds5, Mppe, jagn, Vps36,
Liprin-beta, Snx27, CG31122, His4:CG33909, His4:CG33905, His4:CG33903, His4:CG33901, His4:CG33889, His4:CG33887, His4:CG33885, His4:CG33883, His4:CG31611, His3:CG33866, His3:CG33863, His3:CG33860, His3:CG33857, His3:CG33854, His3:CG33851, His3:CG33848, His3:CG33845, His3:CG33842, His3:CG33839, His3:CG33836, His3:CG33833, His3:CG33830,
His3:CG33827, His3:CG33824, His3:CG33821, His3:CG33818, His3:CG33815, His3:CG33812, His3:CG33809, His3:CG33806, His3:CG33803, His3:CG31613, CG5273, CG9215, CG8097, rux, MCTS1, CG15362, CG15356, nclb, CG30016, CG30015, PIG-C, Dpm2, CG12016, Jwa, hdm,
Ykt6, CG9641, CG3165, OstDelta, CG14488, Sik3, Nrg, nsl1, c(3)G, SMC1, Hsp68, Acyp2, wmd, levy, Tango6, Nak, Flo2, CG32590, Grx5, CG12096, Bap60, pad, SF2, Sumo, CG5004,
CG4502, Pym, pug, CG46459, CG14683, CG18596, Mcm5, CG4281, CG14054, Art1, Pp2A-29B, CSN8, CG2924, row, M6, Glg1, Atx2, CG9636, CG33722, CG18749, jvl, eff, RpL26, CG3902, CG6325,
Ptp61F, 312, rb, mrn, CHOp24, CG12301, CG44774, RpS10b, CG17129, Naa30A, CG11409, PpD3, Coa8, CG14818, CG12948, shi, su(w[a]), Rab10, CG17068, CG1142, RhoGAP68F, ND-SGDH, Dbp45A, CG13742, CG11030,
aurA, CG3281, udd, Cul4, Tnpo-SR, Snapin, HemK2, Ndfip, Krn, CG7484, Oatp30B, CaBP1, CG12163, PolA1, bun, bigmax, Hmu, nanos, CG11779, Smurf, CG30105, Ubc7, SMC3, drn, Zdhhc8,
BCL7-like, snama, eIF3f1, RpL18A, Pep, MESR4, hfw, Mur2B, CG3740, Bka, Rs1, Nup358, CG30373, Pex10, CG12099, Wdr33, CG2182, Mtch, Mkp, CG34140, hts, CalpA, Pif1B, Pif1A, CCT7,
HDAC6, CG9114, Pcif1, Hsp110, mute, PIG-V, Srp14, EloB, Mms19, Kat60, Ste12DOR, RpS13, Su(var)2-HP2, Sec61beta, Rab35, Pde11, CG15160, cyst, alph, CG31041, shtd, CG6299, CG6294, klar, Fibp,
Deaf1, BORCS6, Rab21, Coa7, Sec61alpha, Daxx, ATbp, dome, Ubqn, FAM21, CG11180, prg, Agpat2, l(2)k01209, cnk, Sec23, MTA1-like, mRpL4, CG4440, spin, a10, Fit2, CG13692, CG11885, tHMG1,
CCT1, spas, mRpL42, PIG-N, Miro, Plap, CG31922, CG11964, Ino80, Aptx, gb, CG5815, fra, Vps16A, TrpRS, wake, loco, Klp67A, CG4452, CG4853, sov, gammaCOP, fax, Serinc, l(3)73Ah,
CG32163, Spec2, RpL13A, Dph4, CG14657, Sf3b1, Nle, Kyat, Chc, mRpS17, Nop60B, ND-ASHI, Fum1, Hsp70Ab, Hsp70Aa, Nipsnap, su(sable), Dredd, Rab30, Caper, Rga, Atu, mRF1, CG9426, z,
boi, mRpL17, Tudor-SN, RpS2, CG34263, btn, Efa6, Rab39, Pdp, NiPp1, CG6805, CG15118, CG15111, CG13096, CrebB, CheA56a, CG30122, Sac1, Psf1, CG32318, pix, Srp68, Taf7, EMC1, brun,
CG2614, jigr1, CG30349, CCT8, Sox14, eIF4E6, Kpc1, CG42542, CG1951, sw, Zip99C, CG34133, smid, SMSr, mxc, Ste:CG33239, Lk, Larp7, CG34039, Cul5, CG5757, CG5098, Bicra, Ubc6, CG9175,
Ste:CG33247, Ste:CG33243, Ste:CG33238, Ste:CG33237, Bulli, CG10147, Nup153, CG9784, msl-1, Spn, CG10336, ast, S, CG5174, Rrp46, Irp-1B, sau, IntS4, CG15387, CG16952, IKKepsilon, CG31678, PIG-U, CG13097, ms(3)K81,
Rb97D, CG5500, CG4707, CG42361, CG42360, usp, CG4313, Actn, Vps45, Nph, Nlp, CG9393, U4-U6-60K, CG7564, CG1407, CG12129, CG31957, CkIalpha, CG15390, Atxn7, Mgat1, CG43308, sud1, PIG-S, CG11168,
Pvr, fy, emb, hop, Tim8, CG8405, ewg, CG3777, RtGEF, La, vimar, CG30156, CG17002, garz, CG8841, CG10347, ATP7, bic, CG17574, Cap-D2, Bub3, lilli, elm, Slbp, Rpn2,
NTPase, MED27, Stt3B, CG11839, RanBPM, CG3732, Sf3a1, Irc, CkIIbeta, grsm, Spc25, ssh, Nmnat, Scsalpha1, RpS28a, Mgat2, Axn, CG9044, Xbp1, CG9406, CNBP, CG9849, tant, Jon65Ai, Girdin,
MnM, unk, Hcs, HDAC3, CG45100, wgn, conv, Sps1, RtcB, Vap33, TTLL4A, lost, CG9853, CG9135, Spx, Rbcn-3A, CG30389, THADA, Hers, CG9003, CG34228, CG7457, gzl, SmD3, Oda,
wapl, tej, ND-B14.5A, Polr1D, brat, Ptpa, CG9662, pon, Alms1a, foi, GstO1, boca, Vps13, Rpe, Sirt4, CG4119, Hil, CG9945, Nsun5, CG42359, RpS30, GCS2beta, CG5131, Atf-2, chk,
CG45092, Atg14, mam, RN-tre, Atpalpha, mu2, Cnb, cactin, Pp4-19C, COX7A, Arl2, UQCR-14, ush, Sirt7, sra, aux, CG31516, Bin1, rno, mri, dgrn, Sec20, CG3744, CG31381, CG11089,
SmE, CG34132, Socs16D, CG9776, CG14645, PRL-1, EndoGI, Ccdc85, omd, flfl, RpS7, Anp, IntS8, sordd1, Dus4, mbt, barc, Aef1, CG4610, CG14561, cm, Ttc19, sloth2, sloth1, Acn,
nonC, Usp1, Ste:CG33246, CG3760, CG30427, asp, qkr58E-2, qkr58E-1, snf, TfIIFalpha, Cdk7, Dpm3, CG1024, TER94, stl, homer, Liprin-alpha, CycB, dUTPase, Art8, Yip1d1, Odj, CG42788, Rrp40, Eno,
Vps13D, CG7650, CG10973, Lap1, CG12118, Agps, CG8950, Mov10, BEAF-32, SkpA, Hmt4-20, Crtc, Tpr2, Phm, Pask, Hira, zf30C, SERCA, Torsin, Cbp80, milt, Tpc1, E2f1, fab1, CG33981,
Desat1, CG46427, CG17207, mask, Spase22-23, CG42271, Acp95EF, Dhod, Sys1, Rme-8, CG14442, PGAP5, nmo, Pop4, Tfb1, Arc2, Sec13, ATPsynCF6, cert, Sec3, COX7B, pod1, C3G, psidin, PIG-L,
sav, Ublcp1, mys, fs(1)h, Sec24CD, Regnase-1, rump, Idh3b, Ehbp1, Tao, Asator, HDAC4, CG15743, Trp1, GC1, CG12213, Syb, Ste:CG33245, Ste:CG33244, r2d2, Herp, PolD2, Cf2, CG3008, CG13933,
chn, Spag1, Polr2J, CG15141, l(3)psg2, a6, Galphaq, CG45086, CG8003, CG32066, CG8617, Mob2, scny, Ppat-Dpck, Ccm3, CG6136, eIF3a, CG1074, ArfGAP1, Or9a, Neb-cGP, CG5510, CG10864, Pp1alpha-96A, ssx,
pan, CG7394, Syx5, CG5861, bai, Ythdf, Usp7, STUB1, TAF1B, Invadolysin, CG42759, CG4612, Brca2, bdg, RNaseZ, CG12909, CG11403, Vps29, Tfb4, RIOK2, GlnRS, CG15073, Prtl99C, CG42592, Atg16,
chif, CG4455, Hyls1, Pop2, Hip1, CG6928, eIF2gamma, Vps15, Su(var)3-9, Set, HSPC300, CG8420, CG3163, inc, CG14795, fln, Nca, CG7646, Patr-1, bdwf, ecd, Tmem63, uno, CG13806, lqf,
Der-2, CG30195, CG2852, Rab19, DNAlig1, DCP1, CtsB, amrt, ana2, MrgBP, Ggamma1, CG13751, htk, Galphas, CG6761, CG16711, tyn, RpL34a, Dd, CG1486, Trmt61, RpS5a, Chchd2, Apt1, CG8578,
ArgRS, bocks, CG8312, Fen1, Dek, mod(mdg4), THG, Sod2, Rnmt, Arp53D, raskol, sip3, betaGlu, Iswi, CG33672, Mvk, fwe, CkIIalpha-i1, CG6923, CG43062, Tsp39D, Cubn2, CG14130, tkv, corolla,
ND-24, Zip48C, grau, CG9346, l(3)04053, CG7369, kis, His1:CG33813, His1:CG31617, dlg1, Top1, Sema1a, CG2224, CDase, Lam, Hel25E, eIF4A, chic, wcy, lectin-22C, Su(dx), Map205, CG4949, myo, ey,
Non2, Mrtf, kz, fs(1)K10, Pop1, NAT1, Mlc-c, lolal, MCU, CG10914, Sar1, Ent1, Dci, CG15525, CG11504, larp, heph, eRF1, Rbbp5, CG2003, Hsp70Bb, polybromo, vers, Scm, Dh44,
cpb, CG32554, CG18259, wac, DIP2, CG11342, hppy, Pitslre, CG4042, ckn, aPKC, Cep135, CG34409, PhKgamma, Lhr, CG8321, Bap55, Spred, MICAL-like, CG11267, CG3420, Smyd5, Oga, Rab7, Epp,
bsf, Rpn10, Ntf-2r, mthl2, TM9SF3, Cisd2, Brd8, Xrcc2, Pgant7, Smg5, Mapmodulin, Ance, Rtf1, wfs1, Nup133, Hsp83, CG14965, sut1, slv, CG4622, CG11413, mRpL3, Graf, RNF220, CG45049,
Cortactin, AnxB9, wkd, ReepB, Tmhs, Aprt, l(2)34Fd, fmt, Rab14, CG7376, okr, CG3558, CG31106, Saysd1, CG10418, RpL41, Papss, NaCP60E, CG4554, Spt3, MYPT-75D, DCAF12, CG10098, Alh, Tsr1,
RpS29, CG10038, Slu7, RhoGAP19D, Pkc98E, Cul3, CG1812, CG15629, bcn92, Fnta, AspRS-m, Upf1, CG10809, RpL13, Dref, ref(2)P, squ, grp, beta-PheRS, Jra, DCTN6-p27, Ggt-1, Cdk2, Rpt3, CG11122,
mRpL41, CG8079, CG7133, BubR1, trus, dock, CG3862, mib1, Npl4, Lsm12a, Chrac-16, mgr, Rad51D, Kap3, Irbp, CG8046, CG34348, Rubicon, RhoGAPp190, His2A:CG33808, Rpp20, COX6B, CG33932, CG18809, Sym
